Organism: Drosophila melanogaster
Source: FlyBase phenotype annotations (phenotypic class, or the anatomical structure affected)

Genes whose perturbation gives this phenotype (1):
- NetA (Netrin-A): NetA<BG02298> (third instar larval stage) PMID:26794680

Further genes annotated to more specific terms (7):
- rho (rhomboid)
- Ras85D (Ras oncogene at 85D)
- drk (downstream of receptor kinase)
- Egfr (Epidermal growth factor receptor)
- spi (spitz)
- Sos (Son of sevenless)
- pnt (pointed)

Phenotype: abdominal ventral monoscolopidial chordotonal organ vch1
Ventral monoscolopidial chordotonal organ of larval abdominal segments 1-7, innervated by a single neuron - vch1 (vchA).
Identifier: FBbt:00002904
Synonyms: vchA
Parent terms: is a larval sense organ; is a monoscolopidial chordotonal organ; part of larval ventral sensory cluster of A1-7
Child terms with annotated genes: abdominal 1 ventral monoscolopidial chordotonal organ vch1 (7); abdominal 2 ventral monoscolopidial chordotonal organ vch1 (7); abdominal 3 ventral monoscolopidial chordotonal organ vch1 (7); abdominal 4 ventral monoscolopidial chordotonal organ vch1 (7); abdominal 5 ventral monoscolopidial chordotonal organ vch1 (7); abdominal 6 ventral monoscolopidial chordotonal organ vch1 (7); abdominal 7 ventral monoscolopidial chordotonal organ vch1 (7)
